GO term: mature chylomicron
Species: Sus scrofa
Database: Gene Ontology annotations
Description: A chylomicron that contains apolipoprotein C2 (APOC2), a cofactor for lipoprotein lipase (LPL) activity, and has a mean diameter of 500 nm and density of 0.95g/ml. Mature chylomicron particles transport exogenous (dietary) lipids from the intestines to other body tissues, via the blood and lymph.
Identifier: GO:0034359
Parent terms: is a chylomicron
Aspect: cellular component
Evidence codes: IBA biological aspect of ancestor; IEA electronic annotation

Genes annotated directly (1):
- APOB (apolipoprotein B): part of, IBA; IEA
